Organism: Rattus norvegicus
Source: DrugCentral

Targets (6):
- Adra1b (adrenoceptor alpha 1B): pIC50 5.96; gpcr
- Adra1d (adrenoceptor alpha 1D): pIC50 5.96; gpcr
- Adra1a (adrenoceptor alpha 1A): pIC50 5.96; gpcr
- Adra2b (adrenoceptor alpha 2B): pKi 8.38; gpcr
- Adra2c (adrenoceptor alpha 2C): pKi 8.38; gpcr
- Adra2a (adrenoceptor alpha 2A): pKi 8.38; gpcr

Compound: tramazoline
